peroxisome organization (GO:0007031)
Caenorhabditis elegans, WormEnrichr library Coexpression Predicted GO Biological Process 2018

Set type: genes predicted for the term from their co-expression with genes already linked to it

Genes (102):
- F25E2.3 (Acyl-CoA thioesterase II)
- K07E3.4 (formate--tetrahydrofolate ligase)
- F13H8.11 (Lipase_GDSL domain-containing protein)
- nlp-31 (QWGYGGY-amide)
- acl-12 (Putative 1-acyl-sn-glycerol-3-phosphate acyltransferase acl-12)
- gob-1 (Trehalose-phosphatase)
- dcar-1 (G-protein coupled receptors family 1 profile domain-containing protein)
- acox-1.6 (Acyl-coenzyme A oxidase)
- D2021.4 (Acyl-CoA thioesterase-like C-terminal domain-containing protein;HotDog ACOT-type domain-containing protein)
- ctl-2 (Peroxisomal catalase 1)
- F07A11.5 (Ribokinase)
- lonp-2 (Lon protease homolog 2, peroxisomal)
- sgk-1 (Serine/threonine-protein kinase sgk-1)
- C31H2.4 (Putative protein C31H2.4)
- B0395.3 (Choline/carnitine acyltransferase domain-containing protein)
- hacl-1 (2-hydroxyacyl-CoA lyase)
- tpa-1 (Protein kinase C-like 1)
- ttm-5 (Putative sphingolipid delta(4)-desaturase/C4-monooxygenase)
- cdf-2 (Cation efflux protein cytoplasmic domain-containing protein)
- Y87G2A.2 (Acyl-coenzyme A thioesterase 8)
- unc-64 (Syntaxin-1A homolog)
- gba-3 (Putative glucosylceramidase 3)
- pqm-1 (Zinc finger transcription factor pqm-1)
- vhp-1 (Tyrosine-protein phosphatase vhp-1;protein-tyrosine-phosphatase)
- prx-6 (Peroxisomal ATPase PEX1)
- ZK550.6 (putative phytanoyl-CoA dioxygenase)
- R08F11.1 (Glycosyl-hydrolase family 116 catalytic region domain-containing protein;Non-lysosomal glucosylceramidase)
- F10D7.3 (putative monothiol glutaredoxin F10D7.3)
- nhr-80 (Nuclear hormone receptor family member nhr-80)
- dhs-28 (Ketoreductase domain-containing protein)
- elt-7 (Transcription factor elt-7)
- clp-4 (Calpain clp-4)
- cysl-1 (Cysteine synthase 1)
- ech-8 (Enoyl-CoA Hydratase)
- gpd-2 (Glyceraldehyde-3-phosphate dehydrogenase 2)
- tmem-135 (Transmembrane protein 135 homolog)
- acdh-10 (putative medium-chain specific acyl-CoA dehydrogenase 10, mitochondrial)
- psa-3 (Transcriptional coregulator psa-3)
- ugt-23 (UDP-glucuronosyltransferase)
- dao-3 (C-1-tetrahydrofolate synthase, cytoplasmic)
- dpyd-1 (Dihydropyrimidine dehydrogenase)
- pmk-3 (Mitogen-activated protein kinase pmk-3;mitogen-activated protein kinase)
- K05B2.4 (Acyl-coenzyme A thioesterase 1-like)
- dve-1 (Homeobox protein dve-1)
- upb-1 (Beta-ureidopropionase)
- F59B2.3 (N-acetylglucosamine-6-phosphate deacetylase)
- ech-4 (Delta(3),Delta(2)-enoyl-CoA isomerase)
- cyp-34A9 (CYtochrome P450 family)
- hpd-1 (4-hydroxyphenylpyruvate dioxygenase)
- pbo-4 (Na(+)/H(+) exchanger protein 7)
- mecr-2 (Enoyl-)
- acox-1.1 (Acyl-coenzyme A oxidase acox-1.1)
- nhr-69 (Nuclear hormone receptor family member nhr-69)
- gpcp-1 (Putative glycerophosphocholine phosphodiesterase GPCPD1 homolog 1)
- gana-1 (Alpha-galactosidase)
- cth-1 (cystathionine gamma-lyase)
- prx-5 (TPR_REGION domain-containing protein)
- R07B7.10 (SLC (SoLute Carrier) homolog)
- mdt-15 (Mediator of RNA polymerase II transcription subunit 15)
- dnj-7 (J domain-containing protein)
- egl-44 (TEA domain-containing protein;Transcription enhancer factor-like protein egl-44)
- ZC190.4 (SAM domain-containing protein)
- decr-1.1 (putative oxidoreductase F53C11.3)
- cysl-2 (Bifunctional L-3-cyanoalanine synthase/cysteine synthase)
- kmo-1 (Kynurenine 3-monooxygenase)
- maoc-1 (MaoC-like domain-containing protein)
- kynu-1 (Kynureninase)
- nhx-4 (Sodium/hydrogen exchanger)
- R11F4.1 (putative glycerol kinase)
- cyp-33C7 (CYtochrome P450 family)
- ppt-1 (Palmitoyl-protein thioesterase 1)
- prk-2 (Serine/threonine-protein kinase prk-2)
- glo-1 (Ras-related protein Rab)
- hgo-1 (Homogentisate 1,2-dioxygenase)
- prx-13 (Peroxisomal membrane protein PEX13)
- gcp-2.1 (Glutamate carboxypeptidase 2 homolog)
- ctl-1 (Catalase-2)
- fat-5 (Delta(9)-fatty-acid desaturase fat-5)
- mocs-1 (Molybdenum cofactor sulfurase)
- acdh-7 (Medium-chain specific acyl-CoA dehydrogenase, mitochondrial)
- kcc-2 (K+/Cl-Cotransporter)
- apy-1 (Apyrase apy-1)
- snx-17 (PX domain-containing protein;Sorting nexin-17 homolog)
- R09F10.1 (Papain family cysteine protease)
- ftn-2 (Ferritin)
- acox-3 (Acyl-coenzyme A oxidase acox-3)
- gst-42 (putative maleylacetoacetate isomerase)
- dhp-1 (Dihydropyrimidinase 1)
- bar-1 (Beta-catenin/armadillo-related protein 1)
- cgt-1 (Ceramide glucosyltransferase 1)
- daf-22 (Non-specific lipid-transfer protein-like 2)
- dif-1 (Protein dif-1)
- Y38F2AR.12 (5-oxoprolinase;Hydantoinase B/oxoprolinase domain-containing protein)
- vglu-3 (putative vesicular glutamate transporter vglu-3)
- C17C3.1 (Acyl-coenzyme A thioesterase 8)
- zipt-2.1 (Zinc transporter ZIP3)
- gpdh-2 (Glycerol-3-phosphate dehydrogenase;putative glycerol-3-phosphate dehydrogenase 2)
- hlh-30 (Helix-loop-helix protein 30)
- hif-1 (Hypoxia-inducible factor 1;PAS domain-containing protein)
- sulp-8 (STAS domain-containing protein)
- pept-3 (Peptide transporter 3)
- ncr-1 (NPC intracellular cholesterol transporter 1 homolog 1)
